Organism: Drosophila melanogaster
Source: FlyBase gene groups

Members (4):
- Eglp1 (Entomoglyceroporin 1)
- Eglp2 (Entomoglyceroporin 2)
- Eglp3 (Entomoglyceroporin 3)
- Eglp4 (Entomoglyceroporin 4)

Gene group: Aquaglyceroporins (AQGP)
Identifier: FBgg0000643
Parent terms: subgroup of Water channel proteins (WCP)
